SNCA (Homo sapiens): relations recorded in MSigDB transcription factor motif sets

SNCA has its expression controlled by GATA1; GATA3; GFI1; HAND1; MAZ; PCBP1; SP1; TCF3; TFAP4.